Organism: Mus musculus
Source: miEAA, GO Annotations indirect mature

microRNAs (10):
- mmu-miR-1187
- mmu-miR-1198-5p
- mmu-miR-466a-5p
- mmu-miR-466d-5p
- mmu-miR-466e-5p
- mmu-miR-466i-5p
- mmu-miR-466k
- mmu-miR-466l-5p
- mmu-miR-466p-5p
- mmu-miR-511-3p

microRNA set: quinone catabolic process (GO:1901662)
